Organism: Homo sapiens
Source: Harmonizome dataset GO Biological Process Annotations 2015
Set type: biological process

Genes (16):
HS3ST3B1, NDST1, GLCE, EXTL1, XYLT1, XYLT2, NDST2, EXTL3, EXTL2, NDST4, B3GALT6, B3GAT3, EXT1, EXT2, DSE, NDST3

Gene list: heparan sulfate proteoglycan biosynthetic process
The chemical reactions and pathways resulting in the formation of the heparan sulfate proteoglycan, a glycosaminoglycan with repeat unit consisting of alternating alpha-(1->4)-linked hexuronic acid and glucosamine residues; the former are a mixture of sulfated and nonsulfated D-glucuronic acid and L-iduronic acid; the L-iduronic acid is either sulfated or acetylated on its amino group as well as being sulfated on one of its hydroxyl groups; heparan sulfate chains are covalently linked to peptidyl-serine by a glycosidic attachment through the trisaccharide galactosyl-galactosyl-xylosyl to serine residues. (Gene Ontology, GO_0015012)
Link: http://amigo.geneontology.org/amigo/term/GO:0015012
